Naive CD4+ T cell, Bile duct, Cholangiocarcinoma
Homo sapiens, CellMarker 2.0

Cell Ontology: CL:0000895
Papers: PNOC Expressed by B Cells in Cholangiocarcinoma Was Survival Related and LAIR2 Could Be a T Cell Exhaustion Biomarker in Tumor Microenvironment: Characterization of Immune Microenvironment Combining Single-Cell and Bulk Sequencing Technology. Frontiers in immunology 2021 (PMID 33841428)
Tissue: Bile duct
Condition: Cholangiocarcinoma

Marker genes (6):
- CD3D (CD3 delta subunit of T-cell receptor complex): experiment (PMID 33841428)
- CD40LG (CD40 ligand): experiment (PMID 33841428)
- CD69 (CD69 molecule): experiment (PMID 33841428)
- GZMA (granzyme A): experiment (PMID 33841428)
- GZMK (granzyme K): experiment (PMID 33841428)
- IL9R (interleukin 9 receptor): experiment (PMID 33841428)
